# RIG-I binding

Organism: Sus scrofa
Source: Gene Ontology annotations
Aspect: molecular function
Evidence codes: IBA biological aspect of ancestor; IEA electronic annotation

Binding to RIG-I, a cytosolic pattern recognition receptor that initiates an antiviral signaling pathway upon binding to viral RNA.

Genes annotated directly (3):
- SEC14L1 (SEC14 like lipid binding 1): enables, IBA; IEA
- TRIM25 (tripartite motif containing 25): enables, IEA
- RNF135 (ring finger protein 135): enables, IEA

Identifier: GO:0039552
Synonyms: DDX58 binding; DDX58/RIG-I binding
Parent terms: is a signaling receptor binding
